# BAZEDOXIFENE

Organism: Homo sapiens
Source: Probes & Drugs

Targets (31):
- PTGS1 (prostaglandin-endoperoxide synthase 1): biochemical pActivity 5.85
- SCN5A (sodium voltage-gated channel alpha subunit 5): cellular pActivity 5.05
- MC3R (melanocortin 3 receptor): biochemical pActivity 4.85
- ADRA1A (adrenoceptor alpha 1A): biochemical pActivity 5.96; cellular pActivity 5.09
- ESR1 (estrogen receptor 1): agonist, antagonist; biochemical pActivity 7.64; cellular pActivity 8.43
- NR3C1 (nuclear receptor subfamily 3 group C member 1): biochemical pActivity 4.92
- ABCB11 (ATP binding cassette subfamily B member 11): biochemical pActivity 4.47
- ESR2 (estrogen receptor 2): antagonist, modulator; biochemical pActivity 7.07
- REP: biochemical pActivity 5.46
- CHRM1 (cholinergic receptor muscarinic 1): biochemical pActivity 4.66
- SLC6A2 (solute carrier family 6 member 2): biochemical pActivity 6.58
- KCNH2 (potassium voltage-gated channel subfamily H member 2): biochemical pActivity 5.85
- DRD2 (dopamine receptor D2): biochemical pActivity 5.33
- GHSR (growth hormone secretagogue receptor): biochemical pActivity 5.96
- ADRA2A (adrenoceptor alpha 2A): cellular pActivity 5.64
- HTR2B (5-hydroxytryptamine receptor 2B): biochemical pActivity 6.2; cellular pActivity 5.54
- ADRA2B (adrenoceptor alpha 2B): biochemical pActivity 5.5
- DRD3 (dopamine receptor D3): biochemical pActivity 5.1
- CHRM2 (cholinergic receptor muscarinic 2): cellular pActivity 5.02
- ADRA2C (adrenoceptor alpha 2C): biochemical pActivity 6.65
- PTGS2 (prostaglandin-endoperoxide synthase 2): biochemical pActivity 6.06
- HRH3 (histamine receptor H3): biochemical pActivity 5.66
- ADORA3 (adenosine A3 receptor): biochemical pActivity 5.23
- SLC6A4 (solute carrier family 6 member 4): biochemical pActivity 5.57
- OPRM1 (opioid receptor mu 1): biochemical pActivity 5.17
- DRD1 (dopamine receptor D1): cellular pActivity 4.76
- OPRD1 (opioid receptor delta 1): biochemical pActivity 4.57
- MLNR (motilin receptor): biochemical pActivity 4.8
- HTR1A (5-hydroxytryptamine receptor 1A): cellular pActivity 4.62
- SLC6A3 (solute carrier family 6 member 3): biochemical pActivity 5.54
- HTR2A (5-hydroxytryptamine receptor 2A): cellular pActivity 5.72
